# Malignant triton tumor

Organism: Homo sapiens
Source: Orphanet rare diseases and associated genes

Malignant triton tumor (MTT) is a rare aggressive subtype of malignant peripheral nerve sheath tumor (MPNST) characterized histopathologically by focal rhabdomyoblastic differentiation.

Associated genes (2):
- HTRA1 (HtrA serine peptidase 1): part of a fusion gene, PMID:27723760
- SH3PXD2A (SH3 and PX domains 2A): part of a fusion gene, PMID:27723760

Identifier: ORPHA:252212
Parent terms: is a Malignant peripheral nerve sheath tumor
